Acetaldehyde
Homo sapiens, Harmonizome dataset CTD Gene-Chemical Interactions

The aldehyde formed from acetic acid by reduction of the carboxy group. It is the most abundant carcinogen in tobacco smoke. (Chemical Entities of Biological Interest Ontology, CHEBI_15343)

Link: http://ctdbase.org/detail.go?type=chem&acc=D000079
Set type: chemical
Association: gene-chemical associations by manual literature curation
Measurement: association by literature curation

Genes (85):
MAPK3 EGF GLRA1 ODC1 MAPK1 CCR2 G6PD CSF2 CYP2E1 ADH1C NFKB1 FOS LEP GAPDH JUN KLF9 DDIT3 FN1 ITPR1 ALDH3A1 TNF MMP9 COL1A1 ALDH3B1 EEF2
IFNB1 POMC TJP1 MPO ALDH5A1 MTOR ALDH2 LHB CGA ADH4 SMAD4 MAPK8 ABL1 RPS6KB1 ADIPOR2 CCN2 CXCL8 SLC16A1 IL4 TIMP2 PRKCE SELP CAT NFIC PLAU
SPP1 SP1 NOS2 SREBF1 ALDH9A1 TGFBR2 ADH1B PRKCB NFKBIB TGFB1 NFKBIA FSHB ALDH1B1 SMAD3 CASP3 RELA IL1B ADIPOQ EIF4EBP1 PPARA MAPK9 IL10 CEBPB ALDH1A1 IL6
PRKCD MMP2 XDH PLCG1 NFKB2 OCLN FANCD2 PPARG COL4A1 ACHE
